NONHSAG015597
Homo sapiens, miEAA, NPInter precursor

microRNAs (5):
- hsa-mir-206
- hsa-mir-411
- hsa-mir-98
- hsa-mir-122
- hsa-mir-194-2
